# pyruvate biosynthetic process

Organism: Dictyostelium discoideum
Source: Gene Ontology annotations
Aspect: biological process
Evidence codes: IDA direct assay

The chemical reactions and pathways resulting in the formation of pyruvate, 2-oxopropanoate.

Genes annotated directly (1):
- srr (serine racemase): involved in, IDA PMID:32474107

Identifier: GO:0042866
Synonyms: pyruvate anabolism; pyruvate biosynthesis; pyruvate formation; pyruvate synthesis
Parent terms: is a pyruvate metabolic process; is a monocarboxylic acid biosynthetic process
